# GATA2 (GATA binding protein 2) (part 7 of 7)

Organism: Homo sapiens
Source: UniBind robust binding sites
Method: ChIP-seq peaks with a well-placed motif match, within 1000 bases of a transcription start site; from most of the collection's experiments

Genes with a site, most supported first, continued:
ZBTB11, ZBTB11-AS1, RPL24, ENSG00000244119, CCDC54, DZIP3, DPPA2, NECTIN3, ENSG00000242242, TMPRSS7, CCDC80, CD200R1, MIR8076, SPICE1, ENSG00000285943, SIDT1, ENSG00000241529, QTRT2, CCDC191, ATOSBP1, LINC02024, IGSF11, ARHGAP31-AS1, POGLUT1, PLA1A,
POPDC2, GSK3B-DT, FSTL1, LOC100419755, HCLS1, CD86, FAM162A, WDR5B, ENSG00000242531, WDR5B-DT, ENSG00000275348, PARP9, DTX3L, LINC02035, HACD2, ENSG00000239523, LOC124906346, DAGARR, RNU6-232P, LINC02614, ENSG00000241439, ALDH1L1-AS2, LOC105374088, LINC01471, ENSG00000282975,
RNU2-37P, RUVBL1-AS1, EEFSEC, RUVBL1, RPN1, LOC124900558, ISY1, ISY1-RAB43, ENSG00000288996, COPG1, ALG1L2, AC130888.1, ENSG00000228252, LOC100420298, ENSG00000250592, NEK11, ACAD11, ENSG00000251011, C3orf36, RYK, AMOTL2, ENSG00000214288, KY, DONSONP1, STAG1,
STAG1-DT, AC096992.3, ENSG00000249407, DZIP1L, ENSG00000286396, DBR1, NME9, MRAS, CEP70, CLSTN2, ENSG00000249540, RASA2, PLSCR1, LINC02032, AC092958.4, AC092958.2, ENSG00000240216, AC108751.4, ENSG00000239408, WDR70P1, ENSG00000282502, EEF1A1P45, WWTR1, ENSG00000239351, TSC22D2,
SERP1, EIF2A, LOC124909446, P2RY12, ENSG00000242908, ENSG00000239941, TMEM14EP, RAP2B, LINC03109, LOC124906350, LOC105374171, ENSG00000240666, RN7SL715P, PLCH1, AC104472.1, SLC33A1, ENSG00000284952, LOC105374174, AC104472.5, RNA5SP146, AC092944.1, PTX3, SHOX2, GFM1, MFSD1,
AC080013.5, C3orf80, IL12A-AS1, RPL35AP10, KPNA4, KRT8P12, LOC124900554, NMD3, LINC01192, LOC105374191, ENSG00000220343, HMGN1P8, PDCD10, AC026353.1, AC124893.1, RPL21P43, ENSG00000244193, GPR160, AC073288.1, SLC7A14-AS1, EIF5A2, AC061708.1, TNIK, ENSG00000279673, RNU6-348P,
FNDC3B, ENSG00000224611, NLGN1-AS1, RPL8P4, RNU6-1233P, AC104640.1, LINC00501, LOC124900562, LOC105374235, ZMAT3, MFN1, MTHFD2P7, TTC14, TTC14-DT, ENSG00000213157, FXR1, ENSG00000278026, ATP11B, ENSG00000240063, ENSG00000244346, B3GNT5, SNHG33, KLHL6-AS1, ENSG00000243584, KLHL24,
DVL3, VWA5B2, ALG3, EEF1AKMT4, EEF1AKMT4-ECE2, PSMD2, ENSG00000283625, LIPH, TBCCD1, HRGP1, SNORD2, SNORA81, SNORA4, MIR1248, RFC4, AC112907.1, MASP1, LOC101929130, ENSG00000280270, SST, AC022498.1, MIR28, TPRG1, ENSG00000234076, TP63,
GMNC, UTS2B, ATP13A4, ENSG00000225473, OPA1-AS1, ENSG00000288979, LOC124909475, LINC00885, ENSG00000289219, TM4SF19, ENSG00000273331, RNF168, AC092933.2, PIGX, MELTF, DLG1-AS1, AC128709.1, LRCH3, RNU6-821P, PCGF3, ENSG00000215367, TACC3, TMEM129, LETM1, NELFA,
ZFYVE28, CFAP99, AL645924.1, MSANTD1, LRPAP1, AL121796.1, NSG1, LINC01396, ENSG00000288588, BLOC1S4, TADA2B, AFAP1, ACOX3, TRMT44, LOC105378242, SLC2A9, ENSG00000271544, RAF1P1, ENSG00000250573, LOC100422638, ENSG00000249334, LOC107986178, LINC01097, AC006296.2, C1QTNF7-AS1,
CC2D2A, ZBED11, ENSG00000288606, CD38, ENSG00000286280, AC104656.1, NACAP5, NCAPG, ENSG00000250039, ENSG00000289849, ENSG00000251516, PPARGC1A, MIR573, ATP5MGP3, ENSG00000248444, SLC34A2, RBPJ, ENSG00000248340, ENSG00000286212, AC016687.2, LOC101928622, AC110790.1, ARAP2-AS1, AC093746.1, ENSG00000288073,
ENSG00000231160, RNA5SP158, TLR1, ENSG00000249207, AC108471.3, RNU7-11P, LINC02265, CHRNA9, UCHL1, UCHL1-DT, PHOX2B, PHOX2B-AS1, LINC00682, LOC105374428, LOC124900848, GABRG1, TEC, ENSG00000225455, USP46, AC110792.2, AC098868.1, RNU6-410P, EXOC1, AC110611.1, UBA6,
UBA6-DT, FTLP10, ENSG00000249985, AC021146.12, UGT2A3, UGT2A1, ENSG00000284695, AC009570.1, MOB1B, ENSG00000250877, ALB, CXCL5, CXCL3, MTHFD2L, EPGN, ENSG00000249942, USO1, ENSG00000229717, CCDC158, RNU6-145P, CCNG2, ENSG00000248117, RN7SL127P, LINC00989, PCAT4,
PRDM8-AS1, CFAP299, RNU5A-2P, ENSG00000249960, ENSG00000289186, COPS4, AC073840.1, ENSG00000274154, HELQ, MRPS18C, ABRAXAS1, GPAT3, WDFY3, WDFY3-AS2, ARHGAP24, SLC10A6, ENSG00000250202, ENSG00000235043, HSD17B13, SPP1, RNU6ATAC31P, PPM1K, PPM1K-DT, AC097478.1, AC105445.1,
ENSG00000187653, TSPAN5, ENSG00000250300, MTTP, TRMT10A, C4orf54, ENSG00000279913, DNAJB14, EMCN, BANK1, AF213884.3, RPL21P49, MANBA, TACR3, ENSG00000248778, ENSG00000250740, TBCK, DKK2, PAPSS1, LEF1, LEF1-AS1, OSTC, SEC24B, SEC24B-AS1, MCUB,
CASP6, ENPEP, TIFA, ALPK1, ENSG00000250966, MIR302C, MIR302D, MIR302A, MIR302CHG, MIR302B, AC106864.1, ENSG00000250500, AC104779.1, SEC24D, ENSG00000249002, ARLN, GTF2IP12, MAD2L1, ENSG00000250938, TRPC3, BBS12, ENSG00000224786, AFG2A, ENSG00000250458, FAT4,
ENSG00000289869, ENSG00000248209, HSPA4L, AC093591.2, LINC02615, AC078850.2, ENSG00000289243, C4orf33, PCDH10, PCDH10-DT, AC108052.1, PCDH18, LINC02172, ENSG00000288785, ENSG00000286320, RN7SKP253, RPL5P13, INPP4B, USP38-DT, FREM3, ENSG00000285783, AC093864.1, AC097450.1, EDNRA, PRMT9,
RN7SL254P, AC108156.1, AC105343.2, RPS3A, ENSG00000251455, RNU6-1196P, FGB, GUCY1B1, ENSG00000289320, AC096736.1, GLRB, GRIA2, ENSG00000289999, RAPGEF2, TMA16, GK3, CPE, PALLD, ENSG00000279384, ENSG00000289249, AC084866.2, ENSG00000249955, AADAT, RNU6ATAC13P, SAP30,
RPL5P11, LINC02268, FBXO8, CEP44, WDR17, RN7SKP136, NEIL3, AGA-DT, ENSG00000251504, RPL19P8, TENM3, AC079766.1, ENSG00000283355, LINC02363, ENSG00000249096, IRF2, ENSG00000271538, ENSG00000254233, LINC01093, SNX25, CFAP97, LRP2BP, ANKRD37, CYP4V2, FLJ38576,
ENSG00000249539, ENSG00000250658, ZFP42, LOC107986337, SDHAP3, NDUFS6, MRPL36, MIR4278, ENSG00000250761, ENSG00000280251, TAS2R1, AC026787.1, LINC02112, ENSG00000280016, CMBL, LINC02212, ENSG00000278865, ENSG00000279979, ENSG00000248457, RPS23P5, MARK2P5, ZNF622, ENSG00000289112, RNA5SP180, AC026785.3,
LINC02217, LINC02218, LINC02223, ENSG00000248693, UBE2V1P12, AC106744.1, LINC02241, AC139497.1, LINC02103, LOC100420990, ENSG00000253940, ENSG00000289601, C5orf22, RNU6-363P, MIR4279, ENSG00000251062, AC034223.2, SLC45A2, LOC124900957, RAD1, BRIX1, PRLR, NADK2, SLC1A3-AS1, KRT18P31,
RNU7-75P, EGFLAM-AS4, AC114977.2, CARD6, RNU7-161P, MROH2B, PLCXD3, OXCT1, RIMOC1, GHR, ENSG00000250711, AC008875.3, ENSG00000289206, AC025171.5, ENSG00000177738, NIM1K, ENSG00000249888, AC104119.1, EMB, AC112187.3, AC008808.1, LINC02106, AC022433.1, LINC02118, PELO,
ITGA1, PELO-AS1, ENSG00000288539, NDUFS4, LINC02105, SNX18, ENSG00000287367, ESM1, GZMA, MTREX, DHX29, IL31RA, RPL17P22, ENSG00000225940, ENSG00000237705, AC008937.1, ENSG00000233943, AC008786.1, LINC02101, ENSG00000248475, ENSG00000276214, RNU6-806P, ENSG00000276233, DEPDC1B, ENSG00000287434,
ELOVL7, SMIM15, ENSG00000251279, ZSWIM6, ENSG00000288936, LINC03123, ENSG00000241991, RGS7BP, SREK1IP1, CWC27, PPWD1, CENPK, TRIM23, TRAPPC13, SHLD3, ERBIN, ENSG00000251391, ENSG00000248884, AC010280.3, KGD4, LOC101928924, ENSG00000285804, ENSG00000247993, ENC1, HEXB,
ENSG00000249157, GCNT4, CERT1, SV2C, ENSG00000248127, F2RL2, F2RL1, ENSG00000289924, AC008581.1, ZBED3, ZBED3-AS1, PDE8B, SCAMP1-AS1, LHFPL2, ENSG00000254170, ARSB, RNY3P1, LOC124901013, CMYA5, ENSG00000251450, AC026726.1, ATG10, RPS23, RPL5P16, XRCC4,
TMEM167A, RN7SKP34, MIR4280, RASA1, CETN3, CETN3-AS1, POLR3G, MBLAC2, LYSMD3, ENSG00000249514, AC093281.1, AC093298.2, ENSG00000248528, ENSG00000289274, GPR150, GLRX, GGCTP1, MIR583HG, MIR583, LIX1, RIOK2, AC008883.3, RGMB, RGMB-AS1, AC008522.1,
MTND5P10, MTATP6P2, MTCO3P22, MTND3P19, SLCO4C1, MACIR, LINC02115, ENSG00000251204, EFNA5, FBXL17, ENSG00000286503, MAN2A1, SLC25A46, WDR36, AC008572.1, HMGN1P13, ENSG00000251099, NREP-AS1, NREP, ENSG00000224032, SNORA13, APC, RNU4ATAC13P, ENSG00000249026, AK3P4,
LOC105379130, ENSG00000248295, COMMD10, ENSG00000271918, RNU7-34P, DTWD2, LOX, AC016556.1, ENSG00000289458, AC109464.2, LINC02039, GRAMD2B, ENSG00000250602, SPMIP10, SELENOTP2, SLC12A2, SLC12A2-DT, MIR4460, RPL11P2, HINT1, ENSG00000275939, SLC22A4, ENSG00000197536, ENSG00000283782, IL4,
RNA5SP192, AFF4, AFF4-DT, LOC105379178, WSPAR, VDAC1, AC008608.2, MTCYBP18, MTND6P4, SLC25A48-AS1, AC109439.2, PKD2L2, ENSG00000250159, FAM13B, ENSG00000246323, RNU6-1148P, KDM3B, ENSG00000271196, ENSG00000289267, ETF1, ENSG00000289155, CTNNA1, LRRTM2, ENSG00000286403, ENSG00000250692,
NRG2, PURA, IGIP, CYSTM1, HARS2, HARS1, PCDHA13, ENSG00000278901, PCDHAC2, AC010223.1, AC244517.1, PCDHB5, PCDHB15, PCDHGB9P, AC008781.3, PCDH1, ENSG00000287726, FGF1, ENSG00000236714, ENSG00000231579, AC016598.1, LOC105378209, ENSG00000249881, MIR5197, YIPF5,
AC008652.1, TCERG1, C5orf46, FBXO38, ENSG00000247199, AC114939.1, CSNK1A1, AC022100.1, PPARGC1B, PDE6A, PDGFRB, ENSG00000254333, MYOZ3, IRGM, MIR6499, CLMAT3, SPARC, AC091962.1, RN7SL655P, AC026688.2, MIR3141, CNOT8, SGCD, ENSG00000270560, CYFIP2,
ENSG00000253653, ENSG00000253630, ENSG00000244331, AC025437.3, AC091979.2, RNF145, LINC01847, CCNJL, SLU7, LINC02159, GABRG2, HMMR, NUDCD2, MAT2B, RPS15P6, ENSG00000254066, AC011369.1, ENSG00000253978, DOCK2, LINC01366, ENSG00000288615, KCNIP1, GABRP, MIR3912, FBXW11,
ENSG00000288799, STK10, EFCAB9, LOC105377727, ENSG00000254328, ENSG00000289493, AC008663.1, LINC01484, LOC107986482, HRH2, NOP16, HIGD2A, ENSG00000280139, FAF2, RNF44, TSPAN17, NSD1, RPL21P60, RGS14, DBN1, B4GALT7, ENSG00000170089, LOC728554, RMND5B, NHP2,
ENSG00000289726, GMCL2, HNRNPAB, ENSG00000289390, AC136628.1, RUFY1, MAML1, MRNIP, MRNIP-DT, ENSG00000243664, SNORD96A, RACK1, SNORD95, TRIM52, DUSP22, ENSG00000287265, HUS1B, LOC102723944, ENSG00000230438, LOC124906551, NQO2, NQO2-AS1, ENSG00000271361, ENSG00000288612, RNA5SP201,
LINC02525, PSMG4, ENSG00000270504, ECI2, ECI2-DT, AL136309.4, AL162718.3, AL034376.2, RPP40, LYRM4-AS1, AL359643.2, FARS2-AS1, NRN1, SNAPC5P1, LOC105374901, AL158817.1, RIOK1, ENSG00000217746, TFAP2A, LOC100422564, ENSG00000237685, MAK, AL445430.2, TMEM170B, HIVEP1,
ENSG00000145979, ENSG00000289257, NOL7, ENSG00000261071, AL109914.1, RNU6-522P, GMPR, LOC101928463, AL022726.1, CDKAL1, AL031767.2, LOC105374974, ENSG00000219453, DCDC2, C6orf62, LINC02828, ENSG00000288851, GMNN, ARMH2, AL160400.1, ENSG00000219681, SLC17A4, SLC17A1, H4C2, H2AC6,
H2BC4, ENSG00000291336, H2BC8, H2AC8, H2AC10P, H2BC10, ENSG00000290789, BTN3A2, ENSG00000290055, H2AC11, ZNF204P, ENSG00000278332, LINC01012, H2BC13, H4C12, H1-5, H4C13, ENSG00000217539, LOC124901506, OR2B8, ENSG00000219392, ZSCAN16, ZSCAN16-AS1, ENSG00000176933, ZKSCAN4,
ZSCAN26, ENSG00000276302, TRIM27, ENSG00000204709, OR10C1, ENSG00000225797, MAS1L, LINC02829, OR2H2, POLR1H, POLR1HASP, ENSG00000278773, TRIM39, TRIM39-RPP21, RPP21, AL662873.1, ENSG00000229068, ENSG00000290047, C6orf136, MDC1, SFTA2, ENSG00000233529, ENSG00000229836, DDX39B, DDX39B-AS1,
PRRC2A, APOM, BAG6, C6orf47, CSNK2B, GPANK1, LY6G5B, DDAH2, VARS1, NEU1, WHR1, DXO, HLA-DPA1, SLC39A7, RNY4P10, RXRB, CUTA, ENSG00000287089, PACSIN1, RN7SL200P, ATP6V1FP1, TAF11, ANKS1A, ZNF76, DEF6,
DPRXP2, CPNE5, ENSG00000287891, MTCH1, ENSG00000216412, RNF8, MIR4462, KCNK5, DAAM2-AS1, LOC105375050, TDRG1, LINC00951, APOBEC2, NFYA, OARD1, LINC01276, BYSL, MED20, ENSG00000288721, MRPS10, TRERF1, ENSG00000237107, GNMT, PTK7, ENSG00000272170,
ABCC10, TJAP1, XPO5, POLH, ENSG00000279076, CLIC5, CENPQ, MMUT, TFAP2B, TIAL1P1, ENSG00000225613, EFHC1, GSTA3, CILK1, FBXO9, LRRC1, ENSG00000218143, ENSG00000276576, BAG2, RAB23, PRIM2, FO680682.1, KHDRBS2, LGSN, PHF3,
LOC100420211, AL646090.2, LOC127898563, COL19A1, LMBRD1, LOC105377848, ENSG00000237643, FAM135A, FAM135A-AS1, ENSG00000262803, LOC100132834, OGFRL1, AL136164.1, ENSG00000279289, RIMS1, KCNQ5, ENSG00000235174, ENSG00000290002, EEF1A1, ENSG00000289286, SLC17A5, LOC101928516, COL12A1, COX7A2, FILIP1,
ENSG00000217488, RNU6-1016P, MYO6, ENSG00000218748, TTK, RIPPLY2, AL139232.1, ENSG00000287294, ENSG00000280232, SNX14, ENSG00000220831, ENSG00000217776, SLC35A1, LOC124901528, ENSG00000234426, RNGTT, PM20D2-AS1, GABRR1, ANKRD6, AL080284.1, RN7SL509P, COQ3, PNISR, ENSG00000228506, USP45,
ENSG00000216378, GRIK2, RNU6-1106P, CRYBG1, RNU6-527P, LINC02526, CD24, SCML4, SNX3, ENSG00000286562, AFG1L, ENSG00000230290, SMPD2, PPIL6, FIG4, AK9, ENSG00000286691, WASF1, SLC22A16, ENSG00000217041, AMD1, FCF1P5, ENSG00000229276, REV3L, TRAF3IP2-AS1,
FYN-DT, LINC02527, FEM1AP3, AL357514.1, LOC105377953, LINC02541, ENSG00000228624, RNA5SP213, ENSG00000287933, ENSG00000289304, FAM184A, MAN1A1, AL078600.1, RNU2-8P, ENSG00000218180, TRMT11, YAP1P3, RNF146, RPL5P18, ENSG00000255330, AL034349.1, ENSG00000218725, ENSG00000219302, L3MBTL3, AL355581.1,
SMLR1, RNU4-18P, TAAR9, HLFP1, VNN2, TARID, RN7SL408P, ENSG00000290029, ENSG00000218772, COX5BP2, MTFR2, MAP7-AS1, ENSG00000230533, ENSG00000220412, ARFGEF3, ENSG00000218499, LINC01625, ENSG00000234147, ENSG00000286452, PEX3, RNA5SP221, LTV1, ZC2HC1B, LOC100131041, SF3B5,
ADGB, AL445123.2, PPIL4, KATNA1, RAET1E, ENSG00000285991, ULBP2, IYD, RNY4P20, SYNE1-AS1, FBXO5, IPCEF1, AL596202.1, CLDN20, ENSG00000285797, TMEM242, ENSG00000271040, HSPE1P26, SYNJ2, SERAC1, GTF2H5, SRP72P2, LOC124901447, LOC124901449, HNRNPH1P1,
LOC112267969, MAP3K4, ENSG00000286805, QKI, ENSG00000270419, ENSG00000288584, AL133538.1, AL590302.1, AL627443.3, SFT2D1, LOC100289495, MPC1, ENSG00000261420, RAMACL, Z94721.1, ENSG00000272980, Z94721.3, LOC124901462, AL353747.2, LOC441179, ENSG00000146521, LINC01558, KIF25, LINC02519, AL135910.1,
ENSG00000227508, PSMB1, AC093627.7, AC093627.3, AC147651.3, PDGFA-DT, ENSG00000225981, INTS1, TMEM184A, LOC105375303, ELFN1-AS1, AC104129.1, MIR4655, NUDT1, MRM2, ENSG00000286192, IQCE, CARD11, RADIL, RNF216P1, RBAK-RBAKDN, AC092171.4, FBXL18, AC006483.2, ACTB,
FAM220A, SMIM10L3, ZDHHC4, CCZ1B, ENSG00000244167, ENSG00000236712, AC004948.1, RPA3, UMAD1, ENSG00000283549, ENSG00000244239, AC004879.1, PHF14, AC004160.1, THSD7A, SCIN, LOC124900237, DGKB, ANKMY2, AHR, LOC101927609, ENSG00000236318, AC003986.2, MACC1, GIRGL,
ENSG00000290069, MIR1183, CDCA7L, IL6, TRA2A, CBX3, HNRNPA2B1, SNX10, SNX10-AS1, LINC03095, LINC02860, ENSG00000213786, HOXA1, ENSG00000276528, ENSG00000274396, ENSG00000274864, ENSG00000276771, ENSG00000277694, HOXA7, ENSG00000276496, AC004080.2, ENSG00000233830, LOC128966558, LOC105375216, NOD1,
TRPC6P10, ENSG00000290103, NEUROD6, PPP1R17, ENSG00000237004, RP9P, RPL7AP78, RN7SL505P, AC008080.3, BMPER, AC007350.1, SEPTIN7-DT, ENSG00000270889, AOAH, ENSG00000290087, AC007349.2, RPS10P14, STARD3NL, TRGJP1, TRGV4, TRGV3, SNORA20B, ENSG00000237251, AC010132.1, MRPS24,
ENSG00000228903, DBNL, POLD2, RNA5SP230, NUDCD3, AC004847.1, NACAD, AC073325.1, SYSRN, ENSG00000242552, TNS3, RNU6-1091P, FIGNL1, ENSG00000290114, AC005999.1, LINC01446, NIPSNAP2, SUMF2, ENSG00000231264, BNIP3P11, CCT6P3, CCT6P1, CCT6A2P, ENSG00000272693, GUSB,
CRCP, ENSG00000290090, TPST1, ENSG00000275400, ENSG00000271064, TMEM248, PMS2P7, STAG3L3, ABHD11, ELN-AS1, LIMK1, RNA5SP233, ENSG00000277072, ENSG00000289346, ENSG00000290833, GTF2IRD2B, POM121C, RHBDD2, TMEM120A, RNU6-863P, LOC101927269, ENSG00000289996, ENSG00000233491, CACNA2D1, SEMA3A,
LINC03017, SEMA3D, DMTF1-AS1, ENSG00000278236, TMEM243, CROT, TP53TG1, ENSG00000273623, ENSG00000276185, ABCB1, ZNF804B, STEAP2, CFAP69, ENSG00000289836, LINC02932, AC000058.1, AKAP9, AC007566.1, PEX1, RBM48, AC000065.1, VPS50, COL1A2-AS1, RNU6-532P, DLX5,
BRI3, TMEM130, ARPC1A, ENSG00000284292, LOC105375421, ZNF655, ENSG00000272647, ZSCAN25, ENSG00000273407, MBLAC1, AC073842.2, MIR4658, PMS2P1, ENSG00000272752, ENSG00000290682, PPP1R35, PPP1R35-AS1, ENSG00000289760, ENSG00000225807, LRCH4, PCOLCE, PCOLCE-AS1, SLC12A9, SLC12A9-AS1, ENSG00000239486,
ALKBH4, LRWD1, MIR5090, ARMC10, ENSG00000289613, ENSG00000235354, ENSG00000237606, ENSG00000242154, RINT1, ATXN7L1, NAMPT-AS1, CTB-30L5.1, AC004917.1, LINC02577, RPL37AP6, LOC124901861, AC002386.1, LRRN3, LOC100420226, TMEM168, LOC107986837, ENSG00000270997, TES, CAV2, ENSG00000231210,
CAPZA2, ENSG00000278482, CFTR-AS1, ANKRD7, LINC02476, RNA5SP240, CPED1, WASL, WASL-DT, RNU6-11P, AC004930.1, AC006148.1, RNU6-102P, GPR37, ZNF800, LRRC4, HILPDA, HILPDA-AS1, ENSG00000273184, FLNC-AS1, IRF5, ENSG00000275106, ENSG00000242162, ENSG00000241573, ENSG00000240416,
AHCYL2, NRF1, AC078846.1, LOC105375501, ENSG00000290319, ZC3HC1, KLHDC10, TMEM209, SSMEM1, CPA1, MKLN1, PODXL, SLC35B4, BPGM, ENSG00000289600, ENSG00000223657, LOC124900243, ZC3HAV1L, UBN2, AC083880.1, TBXAS1, RNU6-797P, SLC37A3, ADCK2, RNU6-85P,
DENND11, SSBP1, WEE2-AS1, MTND2P5, MTND1P3, TRBV5-1, TRBV7-3, TRBV5-7, TRBV12-3, TRBV12-5, TRBV16, AC245427.2, CASP2, ENSG00000231840, CLCN1, TCAF1, NOBOX, LOC124901766, RNU7-20P, PDIA4, ZNF398, SSPOP, EIF2AP3, GIMAP1, GIMAP1-GIMAP5,
ENSG00000289470, ATG9B, ABCF2, ABCF2-H2BK1, RHEB, AC074257.1, RN7SL845P, ACTR3B, ENSG00000289146, DPP6, AC024730.1, RPL26P23, RNF32-DT, ENSG00000236018, ESYT2, ZNF596, ENSG00000223508, AC004908.2, AC100797.1, ERICH1, KBTBD11-OT1, AC018398.1, ENSG00000249898, GS1-24F4.2, XKR5,
AF233439.2, FAM86B3P, LINC02949, LINC02950, LOC105379224, AC114550.2, ENSG00000289622, AC087269.3, RNU6-682P, ENSG00000270966, ENSG00000253887, MIR124-1, FAM167A, ENSG00000269954, DEFB136, FAM86B2, VPS51P19, MIR3926-1, MIR3926-2, ENSG00000253257, AC018437.2, ENSG00000279271, AP006248.6, MIR548V, AC124069.1,
ASAH1, ENSG00000245281, ENSG00000283402, RPL30P9, ATP6V1B2, AC018541.1, HR, REEP4, AC105206.1, PIWIL2, RHOBTB2, TNFRSF10B, TNFRSF10B-AS1, TNFRSF10D, TNFRSF10A, TNFRSF10A-DT, AC100861.2, RNU4-71P, ENSG00000253670, MIR6876, KCTD9, CDCA2, SDAD1P1, AC011726.3, TRIM35,
ENSG00000253560, ZNF395, ENSG00000290005, EXTL3, ENSG00000259196, LOC105379350, RPL17P33, LEPROTL1, ENSG00000289334, POFUT3, ENSG00000253610, ENSG00000219491, LNCMB2, AC124067.2, ERLIN2, LOC102723701, PLPBP, RNU6-323P, PLPP5, LETM2, AC087623.3, LINC03042, SNORD38D, ADAM3A, ENSG00000253396,
GOLGA7, ENSG00000271938, ENSG00000289603, DKK4, VDAC3, SLC20A2, SMIM19, CHRNA6, FNTA, RNU1-124P, HGSNAT, ENSG00000248347, ENSG00000253817, UBE2V2, ENSG00000224594, ENSG00000253455, ENSG00000253702, ENSG00000253810, AC103769.1, AC064807.4, ENSG00000254314, ENSG00000254687, AC113194.1, MRPL15, RN7SL250P,
RPL37P6, AC105150.1, AC087664.1, ENSG00000253879, RAB2A, ENSG00000251396, AC068389.2, CHD7, CLVS1, ENSG00000253834, GGH, AC018953.2, MIR124-2HG, CYP7B1, AC104232.3, ADHFE1, ENSG00000285791, AC009879.4, MYBL1, C8orf44, MCMDC2, PPP1R42, ARFGEF1, ARFGEF1-DT, PREX2,
LINC01603, KCNB2, TERF1, AC111149.1, ENSG00000253383, ENSG00000286113, ELOC, LY96, LOC105375903, AC087627.1, PI15, MRPS28, TPD52, FABP12, IMPA1, SNX16, LINC02235, AC011773.1, ENSG00000253778, LOC100419762, ENSG00000253799, NECAB1, C8orf88, MIR4661, SLC26A7,
RN7SKP231, AF181450.1, LOC105375638, AC016885.2, CIBAR1, AC084346.1, PDP1, MIR378D2HG, MIR378D2, CCNE2, ENSG00000271349, AP003115.1, MATN2, RPL30, ENSG00000288752, RNU6-914P, NIPAL2, STK3, LOC100420057, COX6C, AC105328.1, SNORD77B, POLR2K, ENSG00000253666, RPS20P23,
AP003469.3, MTCO1P4, ENSG00000250929, ENSG00000289094, TRHR, NUDCD1, ENY2, LOC644335, MTCO1P47, ENSG00000254124, CSMD3, AC055788.1, EIF3H, MIR3610, COLEC10, CCN3, DSCC1, MTBP, MRPL13, SNTB1-AS2, AC108136.1, SACK1A-AS1, ZHX1-C8orf76, RN7SKP155, KLHL38,
FAM91A1, AC100871.2, RNF139-DT, SQLE, WASHC5-AS1, LRATD2, CCAT2, POU5F1B, LINC02912, DNAAF11, TMEM71, AF230666.2, NDRG1, ZFAT-AS1, ENSG00000276140, ENSG00000277732, AC083843.2, ENSG00000289405, AC103764.1, RNU6-144P, ENSG00000253288, AC046195.2, FAM135B, ENSG00000275078, CHRAC1,
ENSG00000280326, ENSG00000279786, DENND3-AS1, PTP4A3, AC103758.1, ZFP41, ENSG00000264668, AC067930.3, GSDMD, LOC100310756, EEF1D, TIGD5, ENSG00000181135, PUF60, ENSG00000287222, SPATC1, EXOSC4, ENSG00000290230, ADCK5, KIFC2, TMEM276-ZFTRAF1, TMEM276, SLC33A2, ZNF517, DOCK8-AS1,
LOC124902108, AL161725.2, RN7SL592P, ENSG00000232104, AK3, PLGRKT, PDCD1LG2, ENSG00000223621, BRD10, MIR4665, ENSG00000233367, LINC02851, AL354694.1, LURAP1L, AL161449.2, NFIB, TTC39B, BNC2, PLIN2, NDUFA5P3, ENSG00000231909, GLRX3P1, RNU4-26P, FOCAD-AS1, HACD4,
IFNA2, MIR31HG, IFNA1, LOC124900282, TUBB8P1, AL359922.2, ENSG00000264801, AL449423.1, AL161628.1, ENSG00000222693, HSPA8P17, TOPORS, TZMP1, ENSG00000288684, TMEM215, BAG1, AQP7, LOC105376020, SUGT1P1, ENSG00000234122, AL356489.1, UBE2R2, NUDT2, CNTFR-AS1, CCL21,
VCP, PIGO, PIGO-AS1, ATOSB, UNC13B, AL357874.2, RMRP, ARHGEF39, CREB3, MIR6853, GBA2, RGP1, SPAG8, HINT2, ENSG00000276730, ENSG00000215283, LOC105376030, PAX5, AL512604.3, EBLN3P, SLC25A51, SHB, PGM5P2, MIR4477A, SDR42E1P2,
ENSG00000236816, ZNG1E, TMEM252, TMEM252-DT, LOC124902178, PTAR1, MAMDC2-AS1, SMC5, ENSG00000268364, C9orf85, RNA5SP285, ENSG00000230003, TMC1, LINC01474, ENSG00000224825, C9orf40, ENSG00000203321, NMRK1, OSTF1, DNAJB5P1, VPS13A, VPS13A-AS1, CEP78, ENSG00000289440, LINC01507,
MTND2P9, UBQLN1, UBQLN1-AS1, HNRNPK, RMI1, AL354897.1, ENSG00000165121, TUT7, AL353613.1, LOC124900285, ENSG00000288903, LOC105376127, ENSG00000290883, ENSG00000276535, LINC02843, S1PR3, SYK, AL355607.1, ENSG00000229694, AL158071.4, NFIL3, HSPE1P22, ENSG00000290644, SNORA84, MIR3651,
IARS1, NOL8, ECM2, IPPK, FGD3, ENSG00000200570, PHF2, MIR6081, SLC71A3P, ENSG00000254633, TBC1D2, MIR6854, ENSG00000277828, LOC124902232, NR4A3, ENSG00000234502, BAAT, ENSG00000270982, PPP3R2, ENSG00000242111, NIPSNAP3B, CT70, FKTN, FKTN-AS1, ENSG00000234323,
MIR8081, ENSG00000228143, ENSG00000223615, MIR3927, TXNDC8, LPAR1, RNY4P18, RNU6-1013P, ENSG00000259953, RN7SL57P, RNA5SP295, PTBP3, KIAA1958, ENSG00000230185, INIP, FAM225B, ENSG00000237073, ENSG00000282897, PDCD2P1, AKNA, LOC645266, DELEC1, TNFSF8, ENSG00000226604, AL137024.1,
TRIM32, SNORA70C, RPL10P3, RN7SKP125, LOC101928797, PSMD5, CUTALP, TRAF1, GSN, AL513122.2, RN7SL187P, LHX6, OR1N2, OR1L3, RC3H2, RNY1P15, ENSG00000225078, MIR600, AL354979.1, NR6A1, GOLGA1, PPP6C, ENSG00000227068, MAPKAP1, LOC101929116,
LRSAM1, RPL12, NIBAN2, STXBP1, TOR2A, FPGS, RNA5SP296, ST6GALNAC6, ST6GALNAC6-1, LOC124902280, GOLGA2, SWI5, SET, ZER1, SPOUT1, DOLPP1, AL592211.2, CRAT, ENSG00000204055, IER5L, LINC01503, AL353803.4, ENSG00000234789, PTGES, AL158207.2,
EXOSC2, ABL1, LOC128092248, ENSG00000236658, LAMC3, ENSG00000288727, FAM78A, AL358781.1, POMT1, RAPGEF1, TSC1, MIR548AW, GBGT1, ENSG00000285245, SARDH, WDR5, FCN1, UBAC1, MAMDC4, STPG3, ZMYND19, ENSG00000283411, MT-ND1, MT-TL1, MT-TV,
MT-RNR2, MT-ND3, MT-ND4, MT-CO3, MT-TG, MT-TR, MT-ND4L, MT-ND6, MT-CYB, MT-TE, PLCXD1, CSF2RA, P2RY8, ENSG00000223571, ENSG00000169084, ZBED1, LINC00102, PRKX-AS1, BX842570.1, LINC03070, MIR4770, STS, SHROOM2, AC003666.1, MIR548AX,
TMSB4X, BMX, AP1S2, SCML2, CDKL5, PPEF1-AS1, MAP7D2, CNKSR2, PHEX, ACOT9, CXorf58, APOO, ZFX-AS1, ENSG00000224589, ENSG00000276940, GK, MIR548F5, LOC100420325, ENSG00000233880, SYTL5, MID1IP1, AF241728.2, MIR3937, ENSG00000289570, ENSG00000287223,
MAOA, KDM6A, MIR222, MIR221, VEZTP1, ENSG00000226048, RP2, RGN, TIMP1, CFP, WAS, PIM2, CCNB3, GSPT2, MAGED1, RPSAP62, ENSG00000235416, VCF2, RRAGB, UBQLN2, FAAH2, ENSG00000236813, ENSG00000226820, EDA2R, RNU4-81P,
ENSG00000224208, CXCR3, HDAC8, ENSG00000285547, PHKA1-AS1, FXYD6P3, RN7SL648P, RLIM, RNU6-330P, MAGEE2, ATRX, CTHRC1P1, KLHL4, RN7SL379P, ENSG00000271322, SRPX2, ARL13A, TAF7L, ARMCX3, TCEAL7, RAB40A, CNEP1R1P1, NRK, RADX, RNF128,
MORC4, PRPS1, ENSG00000289923, ENSG00000225728, ACSL4, ENSG00000289365, MIR3978, RTL9, DCX, ALG13, AMOT, ENSG00000288595, ENSG00000270413, RNU6-648P, ENSG00000238223, LOC105373314, SLC25A5, SLC25A5-AS1, STEEP1, SEPTIN6, ENSG00000279601, UPF3B, RNF113A, NDUFA1, CUL4B,
C1GALT1C1, THOC2, ENSG00000237025, XPNPEP2, SLC25A14, FRMD7, RPL21P133, PABIR2, MOSPD1, RNU6-616P, CT55, ZNF75D, ENSG00000277486, ENSG00000291054, LOC645188, AL031073.2, MTM1, MIR452, MIR224, NSDHL, CETN2, LOC124905237, ABCD1, BCAP31, ARHGAP4,
HCFC1, TMEM187, MIR3202-1, MIR3202-2, DNASE1L1, TAFAZZIN, LAGE3, ZFY, AC006157.1, ENSG00000286050, ENSG00000290323, RBMY2KP, RBMY2MP, ENSG00000228411, DDX3Y, ENSG00000267793, TXLNGY, AC010086.3, RBMY2FP, ENSG00000235857
